Organism: Sus scrofa
Source: Gene Ontology annotations
Aspect: molecular function
Evidence codes: IBA biological aspect of ancestor; IEA electronic annotation; ISS sequence or structural similarity

Genes annotated directly (1):
- LIPE (lipase E, hormone sensitive type): enables, IBA; IEA; ISS

Genes annotated directly: enables, IEA (4):
CEL, CES1, LCAT, LDAH

GO term: sterol ester esterase activity
Catalysis of the reaction: a sterol ester + H2O = a fatty acid + a sterol + H+.
Identifier: GO:0004771
Synonyms: sterol esterase activity
Parent terms: is a lipase activity; is a carboxylic ester hydrolase activity
